Organism: Homo sapiens
Source: Probes & Drugs

Targets (4):
- AMPC: biochemical pActivity 4.0
- KEAP1 (kelch like ECH associated protein 1): cellular pActivity 6.7
- NFE2L2 (NFE2 like bZIP transcription factor 2): cellular pActivity 6.7
- PAX8 (paired box 8): cellular pActivity 5.12

Compound: PD226149
